perisynaptic space
Mus musculus, Gene Ontology annotations

The extracellular region immediately adjacent to to a synapse.

Identifier: GO:0099544
Synonyms: extrasynaptic space
Parent terms: is a cellular anatomical structure; part of extracellular region
Aspect: cellular component
Evidence codes: IDA direct assay; ISO sequence orthology

Genes annotated directly (4):
- Gria1 (glutamate receptor, ionotropic, AMPA1 (alpha 1)): is active in, IDA PMID:29490264
- Gria2 (glutamate receptor, ionotropic, AMPA2 (alpha 2)): is active in, IDA PMID:29490264
- Plat (plasminogen activator, tissue): is active in, ISO
- Slc1a1 (solute carrier family 1 (neuronal/epithelial high affinity glutamate transporter, system Xag), member 1): located in, ISO
